GO term: structural constituent of ribosome
Species: Pseudomonas aeruginosa PAO1
Database: Gene Ontology annotations
Description: The action of a molecule that contributes to the structural integrity of the ribosome.
Identifier: GO:0003735
Parent terms: is a structural molecule activity
Aspect: molecular function
Evidence codes: IBA biological aspect of ancestor; IEA electronic annotation

Genes annotated directly (1):
- PA5201 (hypothetical protein): enables, IBA

Genes annotated directly: enables, IEA; IBA (49):
rpsP, rplL, PA3601, rplX, rpmG, rplF, rpsS, rplC, rplK, rplP, rpmC, rpsK, rplW, rpsE, rplN, rpsL, rpmD, rplT, rplJ, rpsO, rpmB, rpmF, rpsN, rpsA, rpsD,
rpsQ, rplO, rplB, rpmA, rplU, rplQ, rpsR, rpsM, rpsG, rpsF, rplD, rpsH, rplI, rpmE, rpsJ, rplM, rpsI, rpsB, rpsC, rplE, rplA, rpmI, rplS, rplV

Genes annotated directly: enables, IEA (7):
- PA3600 (50S ribosomal protein L36)
- PA4671 (50S ribosomal protein L25/general stress protein Ctc)
- rplR (50S ribosomal protein L18)
- rpmH (50S ribosomal protein L34)
- rpmJ1
- rpsT (30S ribosomal protein S20)
- rpsU (30S ribosomal protein S21)

Complexes and other annotated entities (11):
- 16S ribosomal RNA from Pseudomonas aeruginosa PAO1 (PDB 8CD1, chain a): enables, IEA
- 23S ribosomal RNA from Pseudomonas aeruginosa PAO1 (PDB 7UNV, chain A): enables, IEA
- 23S ribosomal RNA from Pseudomonas aeruginosa PAO1 (PDB 8CD1, chain A): enables, IEA
- 23S ribosomal RNA from Pseudomonas aeruginosa PAO1 (PDB 8RWG, chain A): enables, IEA
- 5S ribosomal RNA from Pseudomonas aeruginosa PAO1 (PDB 7UNV, chain B): enables, IEA
- 5S ribosomal RNA from Pseudomonas aeruginosa PAO1 (PDB 8RWG, chain C): enables, IEA
- PAO1 16S ribosomal RNA: enables, IEA
- PAO1 5S ribosomal RNA: enables, IEA
- PAO1 Bacterial large subunit ribosomal RNA: enables, IEA
- PAO1 bacterial LSU rRNA: enables, IEA
- PAO1 partial 16S ribosomal RNA: enables, IEA
